Organism: Rattus norvegicus
Source: miEAA, GO Annotations indirect mature

microRNAs (1):
rno-miR-130b-3p

microRNA set: ripoptosome assembly involved in necroptotic process (GO:1901026)
